GO term: glucose catabolic process
Species: Homo sapiens
Database: Gene Ontology annotations
Description: The chemical reactions and pathways resulting in the breakdown of glucose, the aldohexose gluco-hexose.
Identifier: GO:0006007
Synonyms: glucose breakdown; glucose catabolism; glucose degradation
Parent terms: is a glucose metabolic process; is a hexose catabolic process
Child terms with annotated genes: canonical glycolysis (25)
Aspect: biological process
Evidence codes: IEA electronic annotation; IMP mutant phenotype; TAS traceable author statement

Genes annotated directly (4):
- GCK (glucokinase): involved in, IMP PMID:12941786
- ADCY10 (adenylate cyclase 10): involved in, IEA
- LRP5 (LDL receptor related protein 5): involved in, IMP PMID:19673927
- TKTL1 (transketolase like 1): involved in, TAS PMID:8838793

Further genes annotated to more specific terms (24):
GAPDH, HK2, PGAM1, ENO3, HK3, PFKP, PFKL, TPI1, PGAM2, FOXK2, GPI, ALDOB, PGAM4, ALDOC, PKLR, PKM, FOXK1, PGK1, ALDOA, PFKM, HK1, ENO2, ENO1, GAPDHS
